microRNA set: coronal suture morphogenesis (GO:0060365)
Species: Mus musculus
Database: miEAA, GO Annotations indirect mature

microRNAs (3):
mmu-miR-494-3p, mmu-miR-338-3p, mmu-miR-758-3p
